Organism: Arabidopsis thaliana
Source: Gene Ontology annotations
Aspect: molecular function
Evidence codes: IBA biological aspect of ancestor; IDA direct assay; IMP mutant phenotype; ISS sequence or structural similarity

Genes annotated directly (4):
- NHX3 (Na+/H+ (sodium hydrogen) exchanger 3): enables, ISS PMID:11395435
- HKT1 (high-affinity K+ transporter 1): enables, IDA PMID:10759522; IBA
- CAX11 (cation exchanger 11): enables, IDA PMID:21945443
- CAX9 (cation exchanger 9): enables, IMP PMID:18775974

Further genes annotated to more specific terms (11):
NHX5 NHX6 GLR1.1 HAK5 NHX2 CCC1 NHX1 AT1G53210 SOS1 NHX8 NHX4

GO term: sodium ion transmembrane transporter activity
Enables the transfer of sodium ions (Na+) from one side of a membrane to the other.
Identifier: GO:0015081
Synonyms: sodium transporter activity
Parent terms: is a metal ion transmembrane transporter activity
Child terms with annotated genes: sodium channel activity (1); calcium:sodium antiporter activity (1); solute:sodium symporter activity (2); sodium:proton antiporter activity (8)
